Organism: Mus musculus
Source: Gene Ontology annotations
Aspect: molecular function
Evidence codes: IEA electronic annotation; ISS sequence or structural similarity

Genes annotated directly (2):
- H6pd: enables, IEA
- Dhdh (dihydrodiol dehydrogenase): enables, ISS

GO term: glucose 1-dehydrogenase [NAD(P)+] activity
Catalysis of the reaction: beta-D-glucose + NAD(P)+ = D-glucono-1,5-lactone + NAD(P)H.
Identifier: GO:0047936
Parent terms: is a glucose dehydrogenase activity; is a oxidoreductase activity, acting on the CH-OH group of donors, NAD or NADP as acceptor
Child terms with annotated genes: glucose 1-dehydrogenase (NAD+) activity (1); glucose 1-dehydrogenase (NADP+) activity (2)
